Human papillomavirus protein E6 (HPV E6)
Therapeutic Target Database, clinical trial target

Gene: HPV E6
Synonyms: Protein E6; E6
Class: Papillomaviridae E protein
Function: Plays a major role in the induction and maintenance of cellular transformation. Acts mainly as an oncoprotein by stimulating the destruction of many host cell key regulatory proteins. E6 associates with host E6-AP ubiquitin-protein ligase, and inactivates tumor suppressors TP53 and TP73 by targeting them to the 26S proteasome for degradation. In turn, DNA damage and chromosomal instabilities increase and lead to cell proliferation and cancer development. The complex E6/E6P targets several other substrates to degradation via the proteasome including host NFX1- 91, a repressor of human telomerase reverse transcriptase (hTERT). The resulting increased expression of hTERT prevents the shortening of telomere length leading to cell immortalization. Other cellular targets including Bak, Fas-associated death domain- containing protein (FADD) and procaspase 8, are degraded by E6/E6AP causing inhibition of apoptosis. E6 also inhibits immune response by interacting with host IRF3 and TYK2. These interactions prevent IRF3 transcriptional activities and inhibit TYK2-mediated JAK-STAT activation by interferon alpha resulting in inhibition of the interferon signaling pathway.

Drugs by highest clinical status
Phase 3: VGX-3100 (modulator)
Phase 2: Tipapkinogene sovacivec (modulator)
